Organism: Homo sapiens
Source: Enrichr library Rare Diseases GeneRIF ARCHS4 Predictions
Set type: genes associated with a disease
Resource: https://www.ncbi.nlm.nih.gov/gene/about-generif

Genes (200):
ABCA2, ACSL6, ADAM11, ADAM22, ADGRB2, AGAP2, AK5, APBB1, APLP1, ASPNAT, ATP1A3, ATP2B2, ATP2B3, B3GAT1, BRSK1, BSN, CA11, CABP1, CADM3, CALM1, CALM3, CALY, CAMK2A, CAMK2B, CAMK2N1,
CAMKK2, CASKIN1, CBLN3, CCK, CDK5R2, CEND1, CHD5, CHN1, CHRM1, CLIP3, CLSTN3, CNTNAP1, CPLX1, CPLX2, CPNE6, DIRAS1, DIRAS2, DLG4, DLGAP1, DNAJB2, DNAJC6, DNM1, DNM3, DOCK3, ENO2,
EPB41L1, FAIM2, FAM131B, FAM163B, FBXL16, GABBR1, GABBR2, GABRA1, GABRB2, GABRD, GABRG2, GALNT17, GAS7, GDI1, GNAO1, GPRASP1, GPRC5B, GRIN1, GRIN2A, GRIN2C, GRM4, HAPLN4, HCN2, HPCA, HPCAL4,
IDS, IQSEC3, JPH3, KCNA1, KCNA2, KCNC1, KCNC3, KCNH3, KCNJ4, KCNJ9, KCNQ2, KCNS1, KCNT1, KIAA0513, KIF1A, KIF3C, KIF5A, KNDC1, LGI3, LMTK3, LONRF2, LYNX1, MAP1A, MAPK8IP1, MAPK8IP2,
MAPRE3, MBP, MTURN, NAP1L2, NAPB, NCDN, NCS1, NDRG2, NDRG4, NGEF, NPTX1, NPTXR, NRGN, NRXN2, NXPH3, OLFM1, PACSIN1, PAQR6, PDZD4, PEX5L, PHF24, PHYHIP, PLEKHB1, PNMA3, PNMA8B,
PPFIA4, PPP2R2C, PPP3R1, PREPL, PRKAR1B, PRKCG, PRKCZ, PRRT1, PRRT2, PSD, QDPR, RAB3A, RAB6B, RAP1GAP, RAPGEF4, RASGRF1, RBFOX1, RBFOX3, RIMS3, RP5-1187M17.10, RPH3A, RTN3, RUNDC3A, SCAMP5, SCN1B,
SCN2A, SCN2B, SEPTIN4, SEPTIN5, SERPINI1, SH3GL2, SLC12A5, SLC17A7, SLC1A2, SLC22A17, SLC25A23, SLC6A1, SLC6A17, SLC6A7, SLC8A2, SNAP25, SNAP91, SNCB, SNPH, SPTBN4, SRCIN1, STX1B, STXBP1, SULT4A1, SV2A,
SV2B, SYN1, SYN2, SYNGR1, SYNGR3, SYNJ1, SYNPR, SYP, SYT1, SYT7, TEF, TMEM130, TMEM151A, TMEM151B, TMEM59L, TMOD2, TPPP, TSPAN7, TUBB4A, UNC13A, UNC5A, VSNL1, YWHAG, YWHAH, ZNF365

Set: Botulism
